Organism: Schizosaccharomyces pombe
Source: PomBase single-locus phenotype annotations

Genes whose perturbation gives this phenotype (4):
- smn1 (SMN complex subunit Smn1/Gem1): tdSMN (fusion_or_chimera, Not assayed or wild type, microscopy) PMID:31927482
- cdc11 (SIN component scaffold protein cdc11): cdc11-S5A (amino_acid_mutation, Not assayed or wild type, microscopy) PMID:22419817
- wis1 (mitogen-activated protein kinase kinase Wis1): wis1delta (deletion, microscopy) PMID:37787465
- pab1 (serine/threonine protein phosphatase PP2A regulatory subunit B-55 Pab1): pab1::ura4+ (disruption, Not assayed or wild type, microscopy) PMID:9078365

Phenotype: delayed onset of cytokinesis
A cellular process phenotype observed in the vegetative growth phase of the life cycle in which mitotic cytokinesis begins later than normal.
Identifier: FYPO:0000420
Synonyms: delayed cytokinesis; delayed onset of cytokinesis during vegetative growth; delayed onset of mitotic cytokinesis
Parent terms: is a abnormal cytokinesis during vegetative growth
